Organism: Homo sapiens
Source: Harmonizome dataset GO Molecular Function Annotations 2025
Set type: molecular function
Association: gene-molecular function associations from curated gene annotations
Measurement: association by literature curation

Genes (14):
- LILRA1 (leukocyte immunoglobulin like receptor A1)
- LILRB1 (leukocyte immunoglobulin like receptor B1)
- PNKD (PNKD metallo-beta-lactamase domain containing)
- LILRB5 (leukocyte immunoglobulin like receptor B5)
- LILRB2 (leukocyte immunoglobulin like receptor B2)
- KLRF1 (killer cell lectin like receptor F1)
- KIR3DS1 (killer cell immunoglobulin like receptor, three Ig domains and short cytoplasmic tail 1)
- LILRA3 (leukocyte immunoglobulin like receptor A3)
- LILRA4 (leukocyte immunoglobulin like receptor A4)
- LILRA2 (leukocyte immunoglobulin like receptor A2)
- LILRB4 (leukocyte immunoglobulin like receptor B4)
- LILRA5 (leukocyte immunoglobulin like receptor A5)
- LILRA6 (leukocyte immunoglobulin like receptor A6)
- CD160 (CD160 molecule)

Gene list: MHC class I receptor activity
Combining with an MHC class I protein complex to initiate a change in cellular activity. Class I here refers to classical class I molecules. (Gene Ontology, GO_0032393)
Link: http://amigo.geneontology.org/amigo/term/GO:0032393
